selective autophagy (GO:0061912)
Drosophila melanogaster, FlyEnrichr library GO Biological Process 2018

Set type: genes annotated to a Gene Ontology biological process

Genes (14):
Atg9 Atg12 Atg18a Atg3 Atg1 Atg13 Glys Atg2 Atg17 Atg5 Atg14 Atg6 ref(2)P Atg16
